# mesangial cell hyperplasia

Organism: Mus musculus (genes given as human orthologs)
Source: Harmonizome dataset MPO Gene-Phenotype Associations
Set type: phenotype
Association: gene-phenotype associations from phenotyping studies of knockout mice
Measurement: association by various assays depending on phenotype

increased number of the phagocytic cells in the capillary tuft of the renal glomerulus, interposed between endothelial cells and the basement membrane in the central or stalk region of the tuft (Mammalian Phenotype Ontology, MP_0011427)

Genes (25):
- CD151 (CD151 molecule (Raph blood group))
- CD2AP (CD2 associated protein)
- CEBPB (CCAAT enhancer binding protein beta)
- CFH (complement factor H)
- CLU (clusterin)
- COL4A3 (collagen type IV alpha 3 chain)
- COL4A5 (collagen type IV alpha 5 chain)
- FAS (Fas cell surface death receptor)
- GADD45A (growth arrest and DNA damage inducible alpha)
- GDNF (glial cell derived neurotrophic factor)
- HPRT1 (hypoxanthine phosphoribosyltransferase 1)
- KIRREL1 (kirre like nephrin family adhesion molecule 1)
- LCAT (lecithin-cholesterol acyltransferase)
- MARK2 (microtubule affinity regulating kinase 2)
- MTA2 (metastasis associated 1 family member 2)
- NFE2L2 (NFE2 like bZIP transcription factor 2)
- NOS3 (nitric oxide synthase 3)
- NPHS1 (NPHS1 adhesion molecule, nephrin)
- PKHD1 (PKHD1 ciliary IPT domain containing fibrocystin/polyductin)
- PKN1 (protein kinase N1)
- SYK (spleen associated tyrosine kinase)
- TNFRSF13B (TNF receptor superfamily member 13B)
- TRAF3IP2 (TRAF3 interacting protein 2)
- WAS (WASP actin nucleation promoting factor)
- WT1 (WT1 transcription factor)

Link: http://www.informatics.jax.org/searches/Phat.cgi?id=MP:0011427
